Gene set: ERAD pathway
Species: Homo sapiens
Database: Harmonizome dataset GO Biological Process Annotations 2023
Link: http://amigo.geneontology.org/amigo/term/GO_0036503
Set type: biological process
Association: gene-biological process associations from curated gene annotations
Measurement: association by literature curation

Genes (90):
VCP, MAN1A1, NCCRP1, STUB1, DERL3, UFD1, FBXO17, STT3B, USP19, DNAJB12, SELENOS, CCDC47, HSP90B1, UBXN10, BAG6, RCAN3, DNAJB2, SGTA, RNF175, RNF5, ERLIN2, RNF185, RNF139, SEL1L2, ATF6,
FBXO6, GET4, TMUB2, RHBDD1, TOR1A, UBXN6, TMUB1, DNAJB9, TRIM13, UBXN8, CLGN, ATXN3, FAF2, TMEM129, ERLEC1, ERLIN1, RNF121, FAM8A1, PSMC6, MAN1B1, UBE2J1, DNAJC10, AMFR, UBE2J2, UBXN4,
EDEM1, UBE2G2, BRSK2, FBXO2, TRIM25, CALR, SEC61B, AUP1, CANX, DERL1, DERL2, YOD1, HSPA5, WFS1, PRKN, FBXO27, ANKZF1, ECPAS, UBE4A, RNF103, OS9, NPLOC4, MARCHF6, SEL1L, UGGT1,
SYVN1, JKAMP, FAF1, HERPUD1, TMEM67, CALR3, UBQLN2, FBXO44, USP13, UBQLN1, FOXRED2, RHBDD2, XBP1, UGGT2, UBE4B
